# synaptic membrane adhesion to extracellular matrix

Organism: Rattus norvegicus
Source: Gene Ontology annotations
Aspect: biological process
Evidence codes: IC inferred by curator

The binding of a synaptic membrane to the extracellular matrix via adhesion molecules.

Genes annotated directly (1):
- Itgb1 (integrin subunit beta 1): involved in, IC (part of neuron; part of CA1 stratum radiatum; part of dendritic spine; occurs in postsynaptic membrane)

Identifier: GO:0099561
Parent terms: is a cell-matrix adhesion; part of synapse organization
